ZNF212 (zinc finger protein 212)
Homo sapiens, ChEA3, ARCHS4 co-expression library

Content: the 300 genes whose expression follows the factor's most closely across public RNA-seq samples

Co-expressed genes (300):
PNO1 ZNF132 RPL29P29 KBTBD2 ALG1L10P TRGC2 SKIC2 ANKRD36P1 NAMPTP3 ROCK2 AOC1 WASHC1 SPTBN5 TFIP11 PRPF38B PRKD2 NOP53 ARHGEF12 MRPL20P1 NUS1P4 POLD1 NCAPH2 RAVER1 EWSR1 FPGS
PKMP1 RBM42 CCR4 GTF3C5 TRAV39 PPP4C RBM14 TRGV9 ARHGAP26 CRTC2 SNRPB SELL SLC15A4 TRABD INTS11 HNRNPM EIF3G GRWD1 SPTBN1 PSMC1P7 CHERP MYD88 NDOR1 TACC3 MTMR14
CSK ELL CNN2P8 XAB2 SMARCB1 SMPD4 PNP CLPP EEF1G ARID3B NPTN TSSC4 CCDC97 COPE EGLN2 NCKAP1 SYTL3 KMT5C WASH2P NUP62 HGS CLK2 DDX39A ATP9A IL12RB1
CCDC124 SHKBP1 MUTYH NCR1 SF3B4 ERCC2 KLHDC4 CORO1A CD300A TCF7 MIIP PPP1R35 FYRD1 SLC8B1 HSD17B7P1 ARHGEF1 DCAF15 RAB11A NR1H2 RPS9 LCN1P2 SF3A2 SGTA IL6ST ZNF319
PSPC1 RINL SASH3 SCN1A HSD17B8 EIF4H DPF2 SAMM50 AP5Z1 MFNG RNPS1 DOHH ZNF639 TRIM28 MAP1S RASAL3 N4BP3 DST ITGAV FTLP14 AAMP TBC1D10B SART1 FAM114A1 ZNF79
USP39 SNAPC2 SLC25A6 MED25 E2F3P1 GET4 TELO2 NUBP2 MTURN R3HCC1 PGLS WASH7P CYBA TMUB1 FAM53C TRMT1 RPL23AP26 BET1L TBC1D17 ARID5A SNRPA IER2 CORO7 UBE2I CTU2
RNF126 SNX17 LARS2 GTPBP1 RPL8 LIG1 UBE2L2 DOCK1 TSC22D4 REEP4 FKBP9 GNB2 USP20 CXXC1 NOC4L ARHGAP45 CD37 UROD AMDHD2 PRR5 ARHGAP4 SIPA1 DCAF8L1 KIF13A FIBCD1
MIEF2 WASH6P ARHGAP5 THEM6 ZNF384 PRPF31 BCL2L2 SPSB3 XRCC3 RBM22 TMEM198B BCL6 WDR5 ZMYND11 PIM2 SAFB UPP1 SAP25 AUP1 TBX21 ITGB1 SF1 MRTFA HLA-B CSNK1D
ELOF1 SYVN1 POLDIP3 ZBTB9 UBE2J2 ZNF574 WDFY3 FMNL1 NEXN TMEM259 CDC42BPA HIPK2 CLASRP MPDU1 THOC6 ARHGAP21 CDK5RAP3 HDHD5 PLA2G6 PSD4 RNF11 PEX16 GIMAP6 FCHO1 CCHCR1
NELFA HACL2 CCAR2 RANGAP1 TRIM11 KIF22 ARRB2 DPH2 DDX56 KTN1 AGTRAP TXNRD2 ACTB NOC2L RPSA CNPY3 CHRNB4 CCDC88B PDE5A HLA-A PAGR1 IL22RA1 OR52W1 WASH3P GMIP
SEPTIN11 BST2 NSUN5 ILF3 LIMD2 GPSM3 S1PR4 RNH1 TMEM81 ARHGAP25 SH3D19 NDUFV1 LFNG ARHGDIA SH3BGRL2 FGD3 ZNF775 SRRT MCRS1 NCLN WAS RNF166 PMF1 TRAV29DV5 KLHL21
STX10 STK40 DSTN DVL2 CHMP1A PARVA RAC2 ISOC2 KRI1 HSH2D MYLK HOOK3 RASGRP4 PIM1 LPP LY6G5B OGFR DMAP1 POLA2 UBC ALCAM THOP1 TNFRSF18 NINJ1 PZP2P
